# Carbonic anhydrase inhibitor 6

Organism: Homo sapiens
Source: Probes & Drugs

Targets (4):
- CA1 (carbonic anhydrase 1): biochemical pActivity 7.04
- CA12 (carbonic anhydrase 12): biochemical pActivity 7.05
- CA2 (carbonic anhydrase 2): biochemical pActivity 7.45
- CA9 (carbonic anhydrase 9): biochemical pActivity 8.01
